# PMC8012816-Table 1.XLSX-Sheet1-Supplementary Table 1 The 2 693 Differentially Expressed Genes DEGs Preferentially Expressed In PC3 DP Compared To DN Cells In RNA-Seq Analysis FC 2 And FDR 0 05

Organism: Homo sapiens
Source: Enrichr library Rummagene signatures
Set type: gene sets mined from supplementary tables of open-access papers
Resource: https://rummagene.com/

Labelled down (1908):
AARS1, ABCA13, ABCA5, ABCG1, ABCG2, ABHD17C, ABLIM2, ABLIM3, ABO, ABTB1, ACAT2, ACKR3, ACO1, ACOT1, ACOT2, ACOX2, ACP3, ACP6, ACSF2, ACSL1, ACSL4, ACSL5, ACSS2, ACTC1, ACTRT3,
ADAM21, ADAM33, ADAMTS10, ADAMTS13, ADAMTS14, ADAMTS15, ADAMTS6, ADAMTS7, ADAP1, ADAP2, ADGRA2, ADGRA3, ADGRB1, ADGRB2, ADGRD1, ADGRE2, ADGRE5, ADGRG2, ADGRG5, ADGRG6, ADI1, ADM2, ADORA2B, ADRA2C, AFAP1L2,
AFF3, AGMAT, AGT, AGTPBP1, AHNAK2, AHR, AHRR, AHSA1, AIRE, AJUBA, AK7, AKAP12, AKIP1, AKNAD1, AKR1B1, AKR1C1, AKR1C2, AKR1C3, AKR1C4, AKTIP, ALDH1L2, ALG8, ALG9, ALKBH3, ALOX12B,
ALOXE3, ALPG, ALPI, ALPK2, ALPL, ALPP, ALS2CL, ALYREF, AMHR2, AMIGO2, AMN1, AMOTL2, AMPD3, AMT, ANG, ANGPTL4, ANK2, ANKRA2, ANKRD1, ANKRD2, ANKRD24, ANKRD37, ANKRD63, ANKS1B, ANO2,
ANO9, ANPEP, ANTXR2, ANXA1, ANXA10, ANXA3, ANXA8, ANXA8L1, ANXA9, AOC2, AOC3, AOX1, AP1S3, APBB1, APBB3, APLN, APLP1, APOBEC3B, APOBEC3D, APOBEC3F, APOBEC3G, APOBEC3H, APOC1, APOL6, AQP11,
AQP7, AQP7B, AQP7P3, ARC, AREG, ARF1, ARFGEF3, ARHGAP25, ARHGAP26, ARHGAP28, ARHGAP29, ARHGAP33, ARHGAP4, ARHGAP40, ARHGAP6, ARHGAP8, ARHGEF25, ARHGEF37, ARL4C, ARNT2, ARPIN, ARRDC4, ARSI, ART1, ART5,
ARVCF, ASAP3, ASB2, ASNS, ASPDH, ASPG, ASPH, ASS1, ATF3, ATF5, ATOH8, ATP10D, ATP11C, ATP1A1, ATP2A3, ATP5MC1, ATP6V0A4, ATP6V0C, ATP8A1, ATP8B2, ATP8B4, ATP9A, AVPI1, AXIN2, B3GNT3,
B3GNT5, B3GNT6, B4GALNT1, B4GALNT2, B4GALT2, B4GALT6, BACE2, BAD, BAG2, BAG3, BAMBI, BARX1, BCAM, BCAR1, BCAS3, BCCIP, BCL10, BCL2, BCL7A, BDKRB2, BEAN1, BEST1, BFSP1, BID, BIRC3,
BLK, BLTP3A, BMF, BMP4, BMP8A, BMP8B, BMPER, BNIP3L, BRI3BP, BRICD5, BRME1, BSND, BTBD8, BZW1, C1GALT1C1, C1QL1, C1QL4, C1QTNF1, C1QTNF12, C1QTNF3, C1R, C2CD4C, C4A, C4B, C4BPA,
C4B_2, CA12, CA5B, CA9, CAB39, CABLES1, CACFD1, CACNA1D, CACNA1F, CACNA1G, CACNA1H, CACNB2, CACNG3, CADM1, CADM4, CALB2, CALHM3, CALHM5, CALR, CALY, CAMK2A, CAMSAP3, CAPN11, CAPN2, CAPN5,
CAPN9, CAPZA1, CARD14, CARD6, CARF, CARMIL2, CARNMT1, CARNS1, CARS1, CASKIN1, CASP1, CASP14, CASP4, CASP5, CASZ1, CBLB, CBLN3, CBR3, CBS, CCDC15, CCDC163, CCDC177, CCDC187, CCDC188, CCDC191,
CCDC24, CCDC3, CCDC74A, CCDC74B, CCDC9B, CCL28, CCN1, CCN2, CCN5, CCT4, CD177, CD22, CD24, CD44, CD53, CD55, CD82, CD9, CDC42BPG, CDC42EP1, CDCP1, CDH1, CDH2, CDH3, CDH4,
CDH5, CDHR5, CDK14, CDK18, CEACAM1, CEACAM19, CEACAM21, CEACAM3, CEACAM4, CEACAM5, CEACAM6, CEACAM7, CEBPA, CEBPG, CELF2, CELSR2, CEMIP, CENATAC, CENPV, CEP112, CERS4, CES3, CFAP210, CFAP251, CFAP57,
CFAP58, CFAP74, CFD, CGAS, CGN, CHAC1, CHAC2, CHD5, CHL1, CHORDC1, CHPF, CHPF2, CHRD, CHRM3, CHRNA4, CHRNB1, CHST13, CHST3, CHST5, CHST6, CHST7, CILP2, CIRBP, CITED2, CLCN4,
CLCNKA, CLCNKB, CLDN4, CLDN7, CLEC2D, CLGN, CLIC3, CLMP, CLPTM1L, CLSTN2, CLU, CLUH, CMKLR2, CMTM2, CMYA5, CNFN, CNGA1, CNGB1, CNKSR1, CNKSR3, COBLL1, COL16A1, COL18A1, COL1A1, COL25A1,
COL26A1, COL4A3, COL4A4, COL4A6, COL5A1, COL6A2, COL9A2, COL9A3, COMMD7, COMP, CORO6, COX16, COX6B2, COX7B, COXFA4L2, CPD, CPE, CPED1, CPLANE1, CPLX1, CPPED1, CPQ, CRACDL, CRB2, CRB3,
CREB3L1, CREB3L3, CREB3L4, CRIP2, CRISPLD2, CRLF1, CRLF2, CROCC2, CRTC3, CRYAB, CRYBB3, CRYBG1, CRYZ, CSDC2, CSF1R, CSF2, CSGALNACT1, CSRP2, CTH, CTIF, CTNNB1, CTNNBIP1, CTSC, CTSF, CTSL,
CTSS, CTSV, CUEDC1, CUL4B, CUTC, CUX1, CXCL1, CXCL10, CXCL2, CXCL3, CXCR4, CYB5B, CYB5R2, CYCS, CYGB, CYP19A1, CYP24A1, CYP2E1, CYP2U1, CYP3A5, CYP51A1, CYS1, DAB2, DAPP1, DBI,
DBP, DCAF13, DCBLD2, DCLK2, DCST1, DCST2, DDAH2, DDIT3, DDN, DDR2, DDX10, DEFB1, DEFB131A, DEFB131B, DEGS2, DENND1C, DENND2B, DENND3, DENND6B, DERL3, DES, DGKD, DHCR7, DHDH, DHRS13,
DHRS2, DHRS9, DHX9, DIO3, DIPK1B, DIRAS1, DISP2, DISP3, DKK1, DLC1, DLX3, DLX4, DMBT1, DMBX1, DMD, DMGDH, DMRTA1, DNAAF1, DNAAF3, DNAI7, DNAJA1, DNAJA4, DNAJB2, DNAL4, DNMT3L,
DOCK11, DOCK2, DOCK3, DOCK4, DOCK8, DOK7, DOP1B, DPP3, DRP2, DTX4, DUSP10, DUSP2, DUSP4, DUSP5, DUSP6, DUSP8, DUSP9, DYNC1I1, DYRK4, EARS2, EBI3, ECEL1, ECM1, EDEM3, EDN1,
EDN2, EEF2K, EFHD1, EFNB2, EGLN3, EGR1, EGR3, EGR4, ELANE, ELK3, ELN, ELOVL6, EMILIN1, EML2, EMP3, EN1, ENO2, ENO3, ENOX1, ENTPD2, ENTPD7, ENTPD8, ENTREP1, EOMES, EPB41L1,
EPB41L3, EPHA5, EPPK1, EPS8, ERAP1, ERBB3, EREG, ERG28, ERGIC2, ERI1, ERLEC1, ERLN, ESCO2, ESF1, ESPN, ESPNL, ETFDH, ETNK2, ETNPPL, EVA1A, EVI2B, EXOC3L4, F2R, F2RL1, FABP3,
FABP5, FABP5P3, FAM110D, FAM124A, FAM13C, FAM167B, FAM178B, FAM227B, FAM3C, FAM50B, FANK1, FAR2, FASN, FASTKD2, FASTKD5, FAXC, FBF1, FBLN2, FBLN5, FBN2, FBXO17, FBXO2, FBXO27, FBXO43, FBXO44,
FBXW4, FCRLB, FDFT1, FGD6, FGF2, FGF21, FGF22, FGFBP1, FGFBP3, FHDC1, FKBP14, FKBP4, FKBP5, FLRT3, FN1, FN3K, FNDC3A, FOS, FOSL1, FOSL2, FOXA1, FOXB1, FOXF2, FOXL1, FOXN1,
FOXO6, FOXP1, FOXP2, FOXQ1, FOXS1, FRMD4B, FRMD5, FRS3, FRY, FSCN2, FSIP2, FST, FSTL4, FUT1, FXN, FYB1, FYN, FZD9, GAB2, GAB4, GABARAPL1, GABARAPL3, GABBR1, GABBR2, GABRA3,
GABRE, GADD45A, GADD45B, GAL, GAL3ST1, GALNT12, GALNT13, GALNTL6, GALT, GAREM1, GARIN5A, GARNL3, GARS1, GAS1, GAS7, GATA1, GATA3, GBP1, GBP2, GBP3, GCAT, GCGR, GCLC, GCNT2, GCNT3,
GCOM1, GCSH, GDPD1, GDPGP1, GEM, GFPT2, GGACT, GLA, GLCE, GLI1, GLI2, GLRB, GLRX, GLS, GLTPD2, GNA15, GNAZ, GNB1L, GNE, GNG11, GNG13, GNG7, GOLM1, GP1BA, GPAT3,
GPC2, GPD1, GPIHBP1, GPNMB, GPR153, GPR155, GPR17, GPR173, GPR183, GPR3, GPR75, GPR87, GPRC5A, GPRC5B, GPRC5D, GPRIN2, GRAMD1B, GRAMD2A, GREM1, GRID1, GRIK2, GRIK5, GRIN3B, GRIP2, GRK1,
GRM4, GRPR, GSAP, GSG1L, GSTM2, GTPBP2, GUCY1A2, GZMM, H1-0, H1-10, H1-4, H1-5, H2BC10, H2BC21, H2BC4, H2BC5, H2BC6, H2BC7, H2BC8, H6PD, HAL, HAS3, HBA1, HBA2, HBEGF,
HCFC1R1, HCN2, HDAC11, HDAC5, HDAC6, HDC, HDDC3, HDHD2, HEBP2, HEG1, HHAT, HHIPL2, HIF1A, HIF3A, HIPK2, HKDC1, HLX, HMCN1, HMG20B, HMGA2, HMGCR, HMGCS1, HMMR, HOGA1, HOOK2,
HOXA5, HOXC4, HOXD8, HOXD9, HPCAL1, HPCAL4, HPD, HPGD, HPN, HR, HRCT1, HRK, HS1BP3, HSD17B14, HSD17B7, HSF2BP, HSH2D, HSP90AA1, HSP90AA4P, HSP90B1, HSP90B2P, HSPA12B, HSPA1A, HSPA1B, HSPA4,
HSPA4L, HSPA8, HSPB7, HSPB8, HSPD1, HSPE1, HSPH1, HTR1D, HUS1, HYCC1, ICAM1, ID1, ID2, ID3, IER3, IFI27, IFI27L1, IFI27L2, IFITM1, IFITM3, IFNGR2, IFT46, IGFBP1, IGFBP6, IGFL2,
IGFL3, IGFL4, IGSF23, IGSF9B, IKBKE, IL11, IL17RE, IL18, IL1R1, IL20RB, IL22RA1, IL27RA, IL31RA, IL33, IL6R, IL6ST, IL7R, IMPA1, INAVA, ING4, INHA, INHBA, INHBE, INKA1, INPP5J,
INSIG1, INTS13, INTS7, IPCEF1, IPO4, IQSEC1, IRAK2, IRF2, IRF5, IRF7, ISLR, ITGA10, ITGA2, ITGA2B, ITGA6, ITGAM, ITGB5, ITGB8, ITPRIP, IZUMO1, IZUMO4, JAK3, JAZF1, JDP2, JPH2,
JPT1, KANK3, KANK4, KAT14, KCND3, KCNH3, KCNH5, KCNJ4, KCNK15, KCNK3, KCNMB3, KCNQ1, KCP, KCTD11, KCTD15, KIAA1217, KIAA1614, KIF12, KIF17, KIF21B, KIF26A, KLC3, KLF13, KLF4, KLHDC7B,
KLHDC8B, KLHDC9, KLK1, KNDC1, KRCC1, KREMEN1, KRT15, KRT16, KRT17, KRT23, KRT33A, KRT39, KRT40, KRT7, KRT80, KRT81, KRT83, KRT86, KRT9, KYNU, L1CAM, LAMB3, LANCL2, LANCL3, LAPTM5,
LARGE2, LARP6, LARS2, LATS2, LBH, LCA5, LCN12, LCN2, LDAF1, LDB3, LDHC, LDLR, LDLRAD4, LGALS9, LGALS9B, LGALS9C, LGI3, LGR6, LGSN, LHFPL2, LHX9, LIMS2, LMAN1, LMNTD1, LMNTD2,
LMO1, LMTK1, LOX, LRATD2, LRG1, LRP1, LRP8, LRRC2, LRRC23, LRRC26, LRRC32, LRRC37A, LRRC37A2, LRRC37A3, LRRC37B, LRRC38, LRRC75A, LRRC8C, LRRN2, LTF, LTK, LUZP2, LY6D, LY6K, LYAR,
LYPD1, LYPD5, LYPD6, LYRM9, MAB21L3, MAB21L4, MAFA, MAFK, MAGEB6, MAGEB6B, MAGI2, MALL, MAMDC2, MAP1A, MAP1B, MAP1LC3A, MAP2, MAP2K3, MAP2K6, MAP3K12, MAP4K1, MAPK13, MAPK4, MAPK8IP1, MARCHF2,
MARCHF3, MARCHF9, MARCO, MARCOL, MARS1, MARVELD1, MASP1, MAST1, MAST4, MATN2, MATN4, MB, MBNL1, MBNL3, MCAM, MCCC2, MCF2L, MCL1, MCTP1, MDFI, MDK, MEGF6, MEGF8, MEIOB, MEOX1,
MESP2, METTL25, METTL8, MFAP2, MFAP5, MFSD1, MFSD12, MFSD2A, MICA, MICB, MISP, MISP3, MLKL, MMD, MMP11, MMP17, MMP19, MMP24, MN1, MNDA, MOB3B, MOCS2, MORC3, MORN1, MORN4,
MOSMO, MOV10L1, MPDU1, MPZ, MPZL2, MRAS, MRGPRF, MRO, MRPL23, MRPS35, MS4A7, MSH5, MSMO1, MSRA, MSRB3, MST1, MST1L, MT4, MTHFD1L, MTUS2, MUC16, MUC2, MUC3A, MUC3B, MUC5AC,
MUC5B, MVD, MVK, MXD3, MYADML2, MYBPC2, MYCL, MYCLP1, MYH1, MYH13, MYH15, MYH2, MYH3, MYH4, MYH8, MYLK, MYLK3, MYO7B, MYOM1, MYOM3, MYOZ1, MYT1L, MYZAP, NAA15, NALF1,
NAMPT, NATD1, NAV3, NCCRP1, NCEH1, NCF2, NCK2, NCLN, NCOR2, NDRG1, NDUFAF4, NEBL, NECTIN4, NEDD9, NEGR1, NEK10, NETO2, NEU1, NEURL1B, NEXN, NFE2L3, NFIL3, NFKB2, NFKBIA, NFKBIE,
NFKBIL1, NFKBIZ, NHS, NHSL1, NIBAN1, NID1, NINJ2, NIPAL1, NIPSNAP3A, NIPSNAP3B, NKD2, NKX2-1, NLRC3, NLRP10, NMB, NME9, NMI, NNMT, NOCT, NOTUM, NOXA1, NPHS1, NPY4R, NPY4R2, NR4A3,
NRG1, NRG2, NRIP1, NRIP3, NRP1, NRP2, NSDHL, NT5E, NTF4, NTN1, NTN3, NUAK2, NUDT17, NUDT18, NUDT4, NUMBL, NUP205, NUPR1, NXNL2, NXPH4, NYAP1, NYAP2, OAF, OAS1, OAS3,
OASL, OBSL1, OCA2, ODAD2, ODAD3, ODAD4, OGDHL, OIT3, OLFML1, OLFML2A, OLFML2B, OLR1, OPHN1, OPN1SW, OR2I1, OSBPL7, OSCP1, OSMR, OTOG, OTUD7A, OVOL1, P2RX1, P4HA3, PABIR3, PABPC4L,
PADI1, PADI3, PAG1, PAIP2B, PALM, PANK3, PANX1, PAOX, PAQR5, PAQR6, PAQR8, PARD3B, PARP4, PARP6, PATJ, PBDC1, PBX1, PCDH1, PCDHB11, PCDHB12, PCDHB15, PCDHGA1, PCDHGA10, PCDHGA11, PCDHGB7,
PCED1B, PCID2, PCK2, PCP2, PCSK1, PCYOX1L, PDE3A, PDGFB, PDGFRB, PDIA4, PDIA5, PDK4, PDLIM2, PDLIM4, PDLIM5, PDP2, PDZD4, PDZD7, PDZK1, PDZK1IP1, PDZK1P1, PER3, PERM1, PEX11G, PFN4,
PGM5, PHC1, PHETA1, PHF21B, PHGDH, PHKA1, PHLDA1, PHLDA2, PHLDB1, PHOSPHO1, PIEZO2, PIGZ, PIH1D2, PIK3C2B, PILRB, PIP5KL1, PITPNC1, PITPNM3, PIWIL2, PJVK, PKD1L2, PKIG, PKP1, PKP2, PKP3,
PLA2G3, PLA2G4A, PLAC1, PLAC9, PLCB4, PLCD1, PLEKHG1, PLEKHH2, PLIN2, PLIN5, PLLP, PLPP3, PLPP7, PLSCR4, PLXDC2, PLXNB3, PLXNC1, PMEPA1, PNCK, PNMA2, PNPT1, POLR1F, POLR2M, POLR3G, POP1,
POR, POU2AF2, POU2F3, POU6F1, PPARG, PPEF1, PPFIA4, PPIB, PPIF, PPM1H, PPOX, PPP1R13L, PPP1R15A, PPP1R36, PPP1R3C, PPP1R3E, PPP1R3G, PPP2R2B, PRDM10, PRDM6, PRDM8, PRDX3, PRDX4, PRDX6, PRKCB,
PRKCH, PRNP, PROC, PROCR, PRODH, PROM1, PROM2, PROZ, PRPF40B, PRPH, PRR5L, PRRT2, PRSS16, PRSS22, PRSS27, PRSS36, PRSS53, PRSS56, PRTN3, PRX, PSAT1, PSD2, PSD3, PSG1, PSG3,
PSG4, PSG6, PSG7, PSG8, PSG9, PSMA2, PSMB2, PSMD1, PSMD11, PSMD12, PSME3, PSORS1C2, PSPC1, PSPH, PTDSS2, PTGDS, PTGER2, PTGER4, PTGES, PTGS2, PTH1R, PTN, PTP4A3, PTPRN, PTPRQ,
PTPRU, PUDP, PXDC1, PXYLP1, PYHIN1, PZP, RAB11FIP4, RAB17, RAB20, RAB26, RAB27B, RAB32, RAB36, RAB3IL1, RAB7B, RANBP2, RARRES2, RASA4, RASA4B, RASGEF1B, RASGRP1, RASGRP3, RASIP1, RASL11A, RASSF2,
RASSF7, RASSF9, RBM12, RBM14, RBM14-RBM4, RBM20, RBM24, RBM43, RBM47, RBMS3, RBP4, RCAN3, RCBTB2, RCCD1, RCOR2, RDM1, REEP2, REL, RELB, RELN, RENBP, RERG, RFXAP, RGCC, RGL3,
RGS11, RGS2, RGS9, RHBDD1, RHBDF1, RHBDL1, RHCG, RHOB, RHOBTB1, RHOBTB3, RHOH, RHOU, RIBC1, RIGI, RIMS3, RIMS4, RMDN2, RNF112, RNF157, RNF182, RNF187, RNF19A, RNF19B, RNF223, RNF224,
RNF39, ROBO3, ROR2, RORA, RORB, RORC, RPGR, RPS6KL1, RRAD, RTKN2, RTN2, RUNDC3B, RXFP1, RYR1, S1PR4, SALL4, SAMD11, SAMD12, SAMD4A, SAPCD1, SARM1, SARS1, SATB1, SBK3, SBSN,
SCARA3, SCART1, SCG2, SCN1A, SCN4A, SCNN1A, SCUBE1, SDC2, SDC4, SDCBP, SDF2L1, SDK1, SDSL, SEC14L2, SEC24A, SELENOP, SELENOW, SEMA3A, SEMA3D, SEMA5A, SEMA5B, SEMA6B, SEMA6C, SEMA6D, SEPTIN1,
SEPTIN5, SERF1A, SERF1B, SERINC5, SERPINB8, SERPINE2, SERPINH1, SERTAD4, SESN2, SESN3, SETBP1, SFPQ, SFTPB, SFTPC, SGK2, SGMS2, SGO2, SH2B2, SH2B3, SH2D1B, SH2D3C, SH3BP1, SH3RF2, SHC2, SHISA2,
SHISAL2A, SIK1, SIPA1L1, SIX4, SKAP2, SKOR1, SLC12A1, SLC12A2, SLC12A3, SLC12A8, SLC13A4, SLC16A8, SLC1A1, SLC1A2, SLC1A4, SLC20A1, SLC22A15, SLC22A4, SLC22A5, SLC24A1, SLC25A27, SLC25A29, SLC25A42, SLC27A6, SLC29A4,
SLC2A14, SLC2A3, SLC2A4, SLC2A6, SLC2A8, SLC34A3, SLC36A4, SLC39A10, SLC3A2, SLC43A1, SLC43A2, SLC45A1, SLC4A3, SLC51B, SLC5A3, SLC60A1, SLC6A15, SLC6A19, SLC6A3, SLC6A7, SLC6A9, SLC7A2, SLC7A5, SLC7A8, SLC9A3,
SLCO2A1, SLCO3A1, SLFN12, SLFN12L, SLFNL1, SLIT2, SMAD7, SMAD9, SMARCA1, SMC1B, SMIM1, SMIM45, SMPD3, SNCG, SNED1, SNTB1, SORBS2, SORCS1, SORCS2, SORL1, SOX17, SOX18, SOX6, SOX9, SP140,
SP140L, SPAAR, SPACA9, SPAG1, SPAG4, SPARC, SPATA4, SPATA6, SPATA9, SPEF2, SPEG, SPIN1, SPINK1, SPINK13, SPINK4, SPINK5, SPOCD1, SPOCK1, SPON2, SPRY3, SPRY4, SPTB, SPTBN4, SPTLC3, SPX,
SQLE, SQOR, SQSTM1, SRGN, SRPK3, SRRM4, SSC5D, ST14, ST3GAL5, ST6GALNAC4, STAC2, STAC3, STAMBPL1, STARD4, STC1, STC2, STIP1, STN1, STON1, STON1-GTF2A1L, STRA6, STXBP3, STXBP6, SULF1, SUN3,
SUSD2, SV2B, SVOPL, SYCE1L, SYDE1, SYNC, SYNE1, SYNGR3, SYNPO, SYNPO2, SYT14, SYT15, SYT15B, SYT7, SYTL2, TAFAZZIN, TAP1, TAP2, TAS1R3, TBC1D19, TBC1D8, TBCEL, TBX19, TBX3, TBXA2R,
TBXAS1, TCEA2, TCIM, TCP11L1, TEDC2, TEF, TEKTIP1, TENM2, TENT5A, TENT5B, TENT5C, TERT, TESMIN, TFB2M, TFEB, TFPI, TGFA, TGFB2, TGFBR2, TGM1, TGM2, THBS2, THBS3, THEM5, THPO,
THSD4, THSD7B, TIMP1, TINCR, TLCD2, TLCD3B, TLCD5, TLE2, TLE6, TLN2, TLR4, TLR5, TLR6, TMC5, TMCC2, TMED1, TMED5, TMEM121, TMEM132D, TMEM139, TMEM158, TMEM178A, TMEM191B, TMEM191C, TMEM255B,
TMEM266, TMEM268, TMEM269, TMEM33, TMEM45A, TMEM52B, TMEM53, TMEM59L, TMEM79, TMEM8B, TMEM9, TMOD1, TMOD2, TMPRSS3, TMPRSS5, TMPRSS6, TMTC1, TNC, TNF, TNFAIP6, TNFRSF10A, TNFRSF10B, TNFRSF10C, TNFRSF10D, TNFRSF11B,
TNFRSF13C, TNFRSF14, TNFRSF1B, TNFRSF21, TNFRSF9, TNFSF15, TNFSF18, TNFSF9, TNNC1, TNNT1, TNNT2, TOGARAM2, TOMM5, TOP1, TP53I11, TP73, TPST1, TRAF1, TRAFD1, TRANK1, TRAPPC6A, TRIB3, TRIM31, TRIM45, TRIM46,
TRIM54, TRIM66, TRIML2, TRMT10C, TRMT9B, TRNP1, TRPA1, TSACC, TSC22D3, TSEN15, TSHZ2, TSPAN13, TSPAN2, TSPAN33, TSPAN5, TSPAN8, TSSK6, TTC12, TTC21A, TTC27, TTC6, TTC7A, TTC7B, TTC9, TTLL1,
TTLL3, TTLL9, TUBA1B, TUBA1C, TUBB4A, TUBB4B, TVP23A, TXK, TXLNG, TXNDC5, TXNIP, TXNRD1, TXNRD2, TYRP1, TYW3, U2AF1L4, UBE2N, UBE2NL, UCHL3, UCN, UGDH, ULBP1, ULBP2, ULBP3, ULK1,
ULK2, UNC13A, UNC13B, UNC13D, UPK3B, UROC1, USH1C, USP43, UXS1, VASN, VAV3, VEGFC, VEPH1, VGF, VGLL3, VIPR1, VIT, VMAC, VTN, VWA1, VWA5A, VWA7, VWF, WDR31, WDR64,
WDR72, WDR88, WDSUB1, WFDC3, WFIKKN1, WHR1, WNK4, WNT1, WNT10B, WNT11, WNT9A, WTIP, WWOX, XPC, YBX2, YJEFN3, YPEL3, YPEL4, YPEL5, ZBED6, ZBTB20, ZBTB38, ZC3H12C, ZC3H12D, ZDHHC1,
ZDHHC11, ZDHHC11B, ZFP3, ZFP36L1, ZFP90, ZFR2, ZFYVE28, ZG16, ZNF160, ZNF185, ZNF213, ZNF267, ZNF32, ZNF341, ZNF347, ZNF358, ZNF362, ZNF365, ZNF395, ZNF467, ZNF48, ZNF580, ZNF598, ZNF665, ZNF704,
ZNF777, ZNF821, ZNF831, ZNF846, ZNF880, ZSWIM9, ZXDA, ZXDB

Study: PMC8012816
